GCG (Homo sapiens): relations recorded in curated interaction databases

GCG interacts with ACTA1 (BioGRID) [PMID 30713523]; ACTA2 (BioGRID) [PMID 30713523]; ACTB (BioGRID) [PMID 30713523]; ACTC1 (BioGRID) [PMID 30713523]; ACTG1 (BioGRID) [PMID 30713523]; ACTG2 (BioGRID) [PMID 30713523]; ARMC8 (BioGRID) [PMID 33961781]; ARRB2 (BioGRID) [PMID 18445652]; CALM1 (BioGRID) [PMID 30713523]; CALM2 (BioGRID) [PMID 30713523]; CALM3 (BioGRID) [PMID 30713523]; CPE (HPRD) [PMID 11375130]; CTSL (HPRD) [PMID 7340337]; DPP4 (IntAct) [PMID 21314817]; EHD4 (IntAct) [PMID 31585087]; EIF4A1 (BioGRID) [PMID 30713523]; EIF5A (BioGRID) [PMID 30713523]; FAP (IntAct) [PMID 21314817]; GABRR3 (BioGRID) [PMID 30713523]; GCGR (HPRD) [PMID 8382034]; GID4 (BioGRID) [PMID 33961781]; GID8 (BioGRID) [PMID 33961781]; GIPR (IntAct/DIP) [PMID 17715056]; GLP1R (BioGRID/HPRD) [PMID 11116211, 18248821]; GLP2R (HPRD) [PMID 11738243].
GCG interacts with H2AC18 (BioGRID) [PMID 30713523]; H2AC19 (BioGRID) [PMID 30713523]; H3-3A (BioGRID) [PMID 30713523]; H3-3B (BioGRID) [PMID 30713523]; H3C1 (BioGRID) [PMID 30713523]; H3C10 (BioGRID) [PMID 30713523]; H3C11 (BioGRID) [PMID 30713523]; H3C12 (BioGRID) [PMID 30713523]; H3C2 (BioGRID) [PMID 30713523]; H3C3 (BioGRID) [PMID 30713523]; H3C4 (BioGRID) [PMID 30713523]; H3C6 (BioGRID) [PMID 30713523]; H3C7 (BioGRID) [PMID 30713523]; H3C8 (BioGRID) [PMID 30713523]; H4C1 (BioGRID) [PMID 30713523]; H4C11 (BioGRID) [PMID 30713523]; H4C12 (BioGRID) [PMID 30713523]; H4C13 (BioGRID) [PMID 30713523]; H4C14 (BioGRID) [PMID 30713523]; H4C15 (BioGRID) [PMID 30713523]; H4C16 (BioGRID) [PMID 30713523]; H4C2 (BioGRID) [PMID 30713523]; H4C3 (BioGRID) [PMID 30713523]; H4C4 (BioGRID) [PMID 30713523]; H4C5 (BioGRID) [PMID 30713523].
GCG interacts with H4C6 (BioGRID) [PMID 30713523]; H4C8 (BioGRID) [PMID 30713523]; H4C9 (BioGRID) [PMID 30713523]; HERC2 (BioGRID) [PMID 33961781]; IDE (IntAct/DIP) [PMID 17051221]; INS (IntAct/BioGRID) [PMID 24239544, 32457219]; LGI3 (BioGRID) [PMID 30713523]; LRP2 (BioGRID) [PMID 33961781]; MAEA (BioGRID) [PMID 33961781]; MEP1A (HPRD) [PMID 7340337]; MEP1B (HPRD) [PMID 11278902]; MKLN1 (BioGRID) [PMID 33961781]; NDUFB8 (BioGRID) [PMID 33961781]; NEURL4 (BioGRID) [PMID 33961781]; NIBAN3 (BioGRID) [PMID 30713523]; NUP62CL (BioGRID) [PMID 33961781]; PGM1 (IntAct) [PMID 31585087]; PRP4K (IntAct) [PMID 31585087]; RAB10 (BioGRID) [PMID 30713523]; RANBP10 (BioGRID) [PMID 33961781]; RANBP9 (BioGRID) [PMID 33961781]; RMND5A (BioGRID) [PMID 33961781]; RMND5B (BioGRID) [PMID 33961781]; RPL23A (BioGRID) [PMID 30713523]; RPS14 (BioGRID) [PMID 30713523].
GCG interacts with RPS15A (BioGRID) [PMID 30713523]; RPS25 (BioGRID) [PMID 30713523]; RPS27A (BioGRID) [PMID 30713523]; RPS7 (BioGRID) [PMID 30713523]; SNRPD1 (BioGRID) [PMID 30713523]; TAPT1 (BioGRID) [PMID 30713523]; TBC1D1 (IntAct) [PMID 24239544]; TCAF1 (BioGRID) [PMID 33961781]; TUBB (BioGRID) [PMID 30713523]; TUBB4B (BioGRID) [PMID 30713523]; UBA52 (BioGRID) [PMID 30713523]; UBB (BioGRID) [PMID 30713523, 33961781]; UBC (BioGRID) [PMID 30713523]; VGF (BioGRID) [PMID 33961781]; WDR26 (BioGRID) [PMID 33961781]; YPEL5 (BioGRID) [PMID 33961781]; YWHAG (BioGRID) [PMID 30713523]; ZMYND19 (BioGRID) [PMID 33961781]; ZZEF1 (BioGRID) [PMID 33961781].